Organism: Caenorhabditis elegans
Source: Gene Ontology annotations
Aspect: biological process
Evidence codes: IMP mutant phenotype

Genes annotated directly (1):
- cni-1 (Protein cornichon homolog 1): involved in, IMP (occurs in AVA) PMID:24094107

GO term: negative regulation of anterograde synaptic vesicle transport
Any process that stops, prevents or reduces the frequency, rate or extent of anterograde synaptic vesicle transport.
Identifier: GO:1903743
Synonyms: down regulation of anterograde synaptic vesicle transport; down-regulation of anterograde synaptic vesicle transport; downregulation of anterograde synaptic vesicle transport
Parent terms: is a negative regulation of vesicle transport along microtubule; is a negative regulation of synaptic vesicle transport; is a regulation of anterograde synaptic vesicle transport
Regulates: negatively regulates anterograde synaptic vesicle transport
